# CGGACAA

Organism: Gallus gallus
Source: miEAA, miRBase Seed family mature

microRNAs (1):
gga-miR-12221-5p
